AP1G2 (Homo sapiens): relations recorded in MSigDB transcription factor motif sets

AP1G2 has its expression controlled by ESRRA; ETS1; ETS2; FOXA2; FOXD1; FOXF2; FOXJ1; FOXO3; FOXO4; FOXQ1; LEF1; NR1H4; NRF1; PBX1; POU1F1; REL; RORA; RUNX1; SP1; SREBF1; SRY; STAT4; STAT5A; STAT5B; TCF4.
AP1G2 has its expression controlled by TEF; TP53.